NANOG (part 2 of 2)
Homo sapiens, Harmonizome dataset ENCODE Transcription Factor Targets

Nanog homeobox.  (NCBI Entrez Gene Database, 79923)

Link: http://www.ncbi.nlm.nih.gov/gene/79923
Set type: transcription factor
Association: target gene-transcription factor associations by binding of transcription factor near transcription start site of gene
Measurement: transcription factor DNA-binding by ChIP-seq

Genes, continued:
FAM120AOS, MTERF1, NAPA, NEUROD4, ZNF532, XRCC2, C2orf69, SP2, THBS1, NDUFS6, TRIP6, ARL9, MIF, ZC3H18, CLN3, CAAP1, EIF2B2, ZNF638, PLK3, GPRIN3, USP49, THAP1, FBXO21, EPB41L4A, ZNF670,
MCM4, DHX33, KAT6A, PILRB, PLPP2, ATP6V1G1, BNIP1, SNX19, PPIF, IGFBP3, KCNT1, HSPE1, NUDT5, RNF214, LINC03040, POLG2, CLCN7, RPL10A, ALG3, HOXA11, TGS1, LYRM9, MIR4530, QSER1, PPAN-P2RY11,
CCND1, GINS1, FMNL3, PUSL1, FSBP, SEC62, ACAP2, MIR449C, CHAC1, CFAP69, TEX14, EIF4H, XKR4, GAS5, FAM81B, PSKH1, BLOC1S5, NRP2, KIAA0825, PANK3, FAM133B, SMG5, SCARNA13, COA7, PFN2,
KLF3, PACC1, SSBP2, MIR4651, MIR885, TMEM198B, RNF34, C19orf48P, NINJ1, RSRC2, TOM1, SECISBP2L, GPR137, GPR26, HSCB, SNORD32A, UBR5, SLC22A20P, ECPAS, VLDLR, CTDP1, MZT2A, EPS8, DUSP19, CCDC50,
PIP5KL1, AFDN-DT, RFX5, CKAP5, RHOT1, CARNMT1, C1orf53, ORAI3, VCPIP1, RHOB, ARFGAP3, ZNF669, ACP2, RETREG3, DDX51, UBE4B, NME6, KCNG3, CIZ1, WDFY3-AS2, TYW1B, SREBF1, RPRD1B, CMAS, PIGH,
SFT2D3, C22orf39, SNTB2, MAP3K15, UNC50, EZH1, SSBP3, RASL11A, SNORD74, XRCC3, GOLPH3L, SLC16A6, CASP3, RPL5, SH2B3, ESPL1, PAPOLA, B3GAT2, TSPAN15, ZNF106, GEMIN8P4, ADISSP, TSEN34, GOLPH3, PPIL2,
CDH23, SMAD6, MFAP4, FN1, WDR97, NADK2, SUMO3, SNORD94, NFE2L3, CS, KCNN2, PLEKHA5, PLXDC2, DUSP28, TXNDC12, CYREN, CTSA, TFCP2, TLE3, NCKAP5L, NOL11, URB2, ATP1B1, LOC646903, CUL5,
RSBN1L, HAS3, LIN37, DNAJC25, USP53, LHX4, VTA1, IRX2, THEM4, VPS13D, ZNF791, MSX1, RPL23P8, STPG2, PKD2, USP34, MIR3193, ING5, EIF2D, CCDC121, CDC14B, PARVA, TP53I3, KLF15, H4C3,
SNHG32, LAMB2, JAG1, RPL17, PGM1, IFT52, CNST, RDH10, PAK5, RMC1, RABL6, DCP1A, RCBTB2, PIK3R3, TMEM72, FERD3L, CCDC169, KLHL27, TRAPPC14, HERPUD1, PSMD9, WWP2, ZNF517, PODXL, ARHGDIA,
LPGAT1, PAX2, ZNF696, LOC100506083, SNORD59A, MYO1E, NOC4L, MAP4, SORBS1, B3GNT2, GORASP2, RCOR3, CSNK1G2, DBN1, PIERCE1, JMJD8, WWOX, PNPLA2, PIMREG, ROR2, TMEM230, TRIM71, FNIP2, VSTM2L, MRPS14,
CFAP276, MIR1253, ILF3, TIMM8B, VPS13A, POLR3D, MIS18A, MRPL38, SMC5, ARF1, LIPT2, PTPRO, TMEM125, MIR21, RIMOC1, YAP1, CHMP2A, ACOT6, SLC25A45, SETD1A, MGAT4A, PPP1R12C, ZZEF1, PXK, MIEF1,
OLIG3, ZNF25, MIR141, COQ2, DIXDC1, EMX1, HSPA4L, GFPT1, MIR181A2, STAT3, RPS28, WIPI1, MARCKS, UCHL1, CLIC4, MAGEF1, TMEM39A, AARSD1, MYCBPAP, ZNF84, ARL3, LRCH3, HSPE1-MOB4, SPIRE2, SNX24,
SPPL2B, SFPQ, SKIC3, RPRM, TBC1D17, SENP2, SYT1, PPP4R1, GALNT12, SMC6, GOLIM4, SHMT1, UFSP2, EME2, PXN, TMA16, NRG1, SDF2L1, POLG, BTBD9, MYO5B, PTPRU, ZNF18, UBA52, ACTN3,
CGN, ASXL1, MAN2A1, ZNF516, KIAA0319L, UVRAG, XXYLT1, WASHC5, LINC01547, CREBL2, LINC00471, NFKB1, SERPINE2, ZNF787, USF2, SLC25A19, EYA1, USP6NL, AHCTF1, XPO5, CNPPD1, ZCCHC12, CFL1, PTPN11, LHX9,
GANAB, TRIL, MIR191, MYO1D, LRRTM3, ACACA, COX7A2L, UPF1, TFDP2, SNTA1, DNAJC10, APOE, CDC27, B4GALT1, ARHGEF39, TMTC4, SART1, PRDM14, SS18L1, SFXN5, LEFTY1, PCDH9, H2AC13, PPP1R3F, SDK1,
UBFD1, FBXW5, IRGQ, ATP13A1, CTCF, KIF5B, SNX13, ZC3H7B, ESCO2, UBE2R2, ID2, HBEGF, COA4, GPR63, SNORD45A, ZFY, STXBP5L, DERL2, MIR663B, AFG3L2, ARL6IP5, NCOA3, ARHGEF19, RBM14, SPG11,
ACBD7, CDC42SE2, SNORD58A, MOV10, TIA1, CDK9, ZNF281, MIR4429, RPS6KA5, YBX2, STC2, DNMT1, EMD, ATR, RBM4B, CDC20B, EP300, PARP12, UVSSA, MRPS16, RAD51AP2, GID4, AURKAIP1, SYNM, PRRX1,
ECHS1, GPR135, ITFG2, NT5DC1, MED4, MFSD8, TCP11L1, EXOG, EXOC1, FER, ASAH1, HADH, ST6GALNAC5, LRRC8A, LRRC10B, SYNPO2, TMEM267, PPP6R2, EPHB3, AIDA, PRPF40A, EMC9, MAP1B, OPA1, CHP1,
MARVELD2, IGF2R, KLF17, TREX1, APLF, CEP89, ATL2, TENT5A, CAP1, VPS33B, HNRNPK, ZCCHC8, TPRA1, TTLL6, ACTR10, KIF26B, SMCHD1, XPNPEP3, AFMID, INTS12, GABPB1-IT1, ARHGEF3, MGC45800, SLC71A1, ZNF484,
KCTD8, RIPOR3, RERG, STEAP2, ZBTB10, LOC100499194, COMTD1, HAPLN1, HSPA14, EMC3, HNRNPUL1, CYP4V2, SLC7A5, HNRNPA1P10, C2CD5, BSND, GSTP1, MIR3960, CDKN3, KLF14, MELTF, TSC22D4, EOMES, PRCC, SRP54,
AKT1S1, SEC22C, MCL1, NAA38, BRD3OS, UFD1, ZYG11A, ST13, PLD2, PLEKHA1, MANF, DDX46, GOLGA3, SEMA3G, PALD1, MIR1538, TMEM221, CELSR1, NHERF1, TTC9C, CRKL, ZNF749, EOGT, AASDH, F2R,
TECPR2, ABCD4, ABHD15, ACADM, POC1A, TBC1D22B, BRI3, GNG10, HLX, LMF2, SLF1, HSD17B12, SLC35A5, NYAP1, WDR41, LAMP1, GPRC5C, ZMIZ1, GOT2, ATP6V1G2, MIR3913-1, NMRAL1, P3H2, AZI2, PPP3CB,
LOC648987, TBC1D15, SLC12A4, CLK2, RSBN1, MIR219B, ANP32A, CPT1A, ATXN7L2, ARFGAP2, ZFP36L1, MIR130B, CTU1, TDP2, ADCY4, DCXR, PRKACA, DISP1, MIR1260B, RABGAP1, SLC36A1, EIF4A2, PLXNC1, RRS1, EFCAB11,
ANKRD30BL, GCM2, HDAC4, PIGL, GNB2, MYO1B, LSM7, SIN3B, SYT14, TAF11, BCL2L11, RPS6, OVCA2, ARHGEF37, CIRBP-AS1, GFOD2, ZEB1, STXBP3, INVS, CFAP97D1, SLC39A1, LOC644145, GNAL, RANBP9, NEUROG3,
FBXO9, NUP54, SPRING1, PAG1, SWT1, TTLL12, CCNK, VAPB, SUGT1P3, WWC2-AS2, FAM171A2, DDX5, UBR4, TMEM116, MIR663A, TCEA1, PALS1, HM13, SASH1, BTF3L4, RESF1, CSRNP2, LIMK2, GK5, NFIC,
MIR7-2, MB21D2, FIGN, OCIAD1, RPS3, WDCP, SORT1, SPIRE1, RGS6, SYMPK, PSMD11, FAM131A, MRPL16, BUD23, CDHR3, FERMT1, RILPL1, POU6F1, STAU1, SNORD26, USP22, BRINP2, NENF, H3-3A, TMEFF1,
CCNG2, PPP1R3E, ASAH2B, TPD52, SHARPIN, GPC5, TRAM2, HNRNPDL, ZC3H7A, ASIC2, THAP4, PARL, FAM47E-STBD1, AMOTL2, SGSM3, PGP, C6orf141, MNX1, TGFA, DICER1-AS1, CATSPER2P1, DAB1, ELAVL2, MED12, BAHD1,
GLTP, MTHFD2, FSTL4, TIGD5, PLEKHA8, TRIM41, STOX2, ATP13A2, MEGF10, RAB11A, GATAD2B, ZNRD2, INTS15, MEX3C, TMEM217, ZNF521, PDIA4, COL1A1, SLC39A10, DHRS4, XRCC4, JADE1, ZNF664, SNRPD3, CDH9,
TADA1, DLX5, KCTD5, LOC100270746, NEU1, PTMS, MRPL51, LRRC37A3, CAPS2, PERP, MED23, LRRC41, PCF11, CARS1, EIPR1, NME5, FAM120A, MLLT1, ANKRD13D, BAX, POLDIP2, ZIC5, MIR4488, CHPF, SNORD1C,
SNORD25, POLR1G, SERINC5, MYD88, NUTF2, RAB30, PAPSS1, PTPRG, GLYR1, SLC25A21, TDRKH, SIRT5, MEGF11, NCKIPSD, PEX3, CYBRD1, YTHDF2, ACVR1B, ZNF286B, FBXL15, RIC1, LINC01549, SPEN, MLX, PLCL1,
SNRK, SEC61A1, PSORS1C2, HACL1, MIR636, PEPD, CYB5A, RPLP2, MAP3K11, PDP2, TRIM33, TEX22, HPD, SLC25A35, PCOLCE, UPK3A, YPEL2, MSH2, NETO2, TEX56P, TAF12, SEC24B, KPNB1, MIR4285, GYG1,
UBL5, DUSP4, CD8A, GTPBP1, CCDC112, SLC66A2, ABLIM3, FBXO38, SDHD, ARB2A, WASF2, PDIK1L, LMNB1, IRAK1BP1, PPIA, PPP1CC, GALK2, ISLR2, SDCCAG8, GLDC, DAGLA, DCAF5, ZNF44, MIR3944, SACM1L,
GPN3, SCRT1, GLUL, AGO1, ACTN1, DOCK8, ZSWIM6, ZBTB47, AP5S1, SNAP25, PLBD1, MIS12, KCNB1, PLIN3, RTL10, ABCB9, SFR1, SCAF4, ZC3H4, SMPD4, REST, ELAC1, RAB2B, SRRD, COBL,
RTN4IP1, PRDM1, NTHL1, GAPDH, MIIP, SAMD4A, SLC4A8, SIRT1, EIF3F, CYLD, CCT2, DLX1, RAB4B, TYW5, AHSA1, SNHG20, MRPS18C, AMOTL1, CRBN, PIAS4, HOXC6, IPPK, SLITRK3, LEPROTL1, LAMTOR1,
MRAS, DZIP3, SEC61A2, BFAR, DUSP6, TSPAN13, SLC25A1, NUP88, SNAP29, TMEM132D, HEBP1, ZFC3H1, SOCS2, RUSC2, EVC, DNAJB14, ARID2, PSMD14, MTHFS, RAB11B, ZNF543, RAET1K, RPS27L, PMAIP1, MGME1,
SCARA5, TMEM141, PRR14, RALGDS, DEPDC5, DNAAF2, KLF6, COIL, POLR2L, FIG4, MACO1, ZNF740, PPM1G, ZNF101, SLC25A5, OGG1, BCL11B, TMEM14B, CUX1, ANKAR, EGFEM1P, TNRC18, MIR200C, ZNF343, NDST2,
C2orf42, AARD, IP6K2, LUC7L, C11orf68, LDHB, ALDH1A2, CBX3P2, BACH2, MACROH2A2, NANOS1, ADCK1, SH3GL1, PSME4, DTD2, C12orf42, NOTCH1, TOE1, CCT7, OR2L13, CAST, MIR3131, PYY, PPP1R12B, TAC1,
H3P6, SLC25A39, NCOR1, RAB3GAP2, DMRT1, SNORD49A, AP5Z1, SCNN1G, RNF186, MIR301B, GET4, SYNRG, ARFGEF1, TDRD7, GPRASP3, TMX4, PRR11, SKIL, PTPRS, IRS2, DNPEP, RETREG2, GOLGA8B, FABP6, FLYWCH1,
MTRFR, EEF1B2, STK38L, FBXO34, SETDB2, TBC1D12, KLLN, MIR548H4, VPS28, CASTOR3P, MIOS, MIR30A, FAN1, GRM7, SOX30, PRDM5, MIR138-1, EPC2, GIMAP5, PLEKHB1, FDXACB1, TWF2, SMIM7, STK16, PFKM,
TPT1, HELQ, WWC2, COPG1, MIR2861, ZNF3, SLC35A3, EFCAB10, RALB, PGAP3, ALG5, KCNT2, MCF2L2, FGFBP3, GPR62, PDCD2, MYLIP, FSIP1, SERTAD3, GAS2L3, SLC25A4, CLCC1, PLSCR3, HDLBP, ASPHD1,
HDGF, ZNF292, ABCA17P, MIR367, CCDC163, UBQLN4, FNDC1, ESPN, GLI1, APOLD1, MAN1A1, GNG11, CADPS, CNOT12, HIGD2B, CHKB, COX5A, COQ5, LOC652276, SENP1, EN2, HNRNPU, NDUFAF8, JRK, SLC6A9,
IGFBP5, RAB3IP, TMEM250, C1QTNF6, OSBPL6, EIF4G3, LOC100506178, SLC39A14, CTDNEP1, SLC43A1, ZFR2, RBAK-RBAKDN, SBDSP1, USP37, BAZ1B, WDR86, USP43, TRIM38, MIR3175, GRID1, CCDC142, MNAT1, SCARNA16, ARX, MIR4434,
SYT15, HSPA8, TTLL1, RUNX1T1, SPRY2, AURKB, SPINDOC, LOC100507217, LRFN2, ERLIN1, HESX1, ACTL6A, NME4, SPATA2L, RNF138P1, SERP1, CD24, DNPH1, PANX1, WDFY2, FGF9, DNAH12, PTPN21, MNT, AP1S3,
ZNF341, MTIF2, PDE5A, LOC100505622, CEP43, PTPRK, SGMS2, MIR135B, HERPUD2, TOR1AIP1, NPY5R, DIS3L2, SNRNP70, PPARGC1B, PIK3R2, METTL27, ZNF470, RCL1, C10orf88, SNORD31, SLC34A2, KNSTRN, KDF1, RPSAP52, IQCE,
TMEM50B, PGAP1, JPT1, SNORD105, RNF138, SHC2, SCAF1, SIX3, GUCY1B1, CCDC85A, CAMK4, PSMG2, ARFGEF3, CDHR2, RRP1B, ACSL3, LOC100270804, CSDE1, TCF3, PLEKHG3, ZFP62, NUP153, MRFAP1L1, INTS10, CCNJ,
ZNF649, AK3, MDM4, SESN2, PIM1, MRGPRG, PPP1R42, ZFAND6, ZBED10P, ADORA1, H3C1, DUSP7, SPECC1, SPSB1, GPR158, FGF19, MFAP3, NAIF1, FBP1, C11orf71, EFNB3, SRSF2, MORC3, MIGA1, ESRP2,
TAF8, SQLE, BCL9L, NHLRC3, RWDD3, NOTCH2NLA, EREG, NUCLEOLIN, RAB11FIP1, CENPC, COG1, PIAS2, SLC7A5P2, ACLY, SEPTIN7, SMPD2, ZNF644, LRRK1, DYNC1LI1, FOXJ3, MRPL36, H1-5, ATP6V0B, JPT2, GSK3A,
FOXRED1, PDGFD, DTX3, SEC24B-AS1, COPRS, MIR302C, EIF4A1, RP9, CRYZL1, PPIH, AADAT, NECTIN1, EBF2, PDGFA, MED29, VENTX, NFYA, ZNF296, MIR181B2, FAM216A, LOC256880, OTUB1, PRDM8, DAZAP2, HMGXB4,
FGF4, CEP164, FANCI, MIR1282, SERTM1, PDP1, CCAR1, TBL3, MAST4, MYADM, TEX261, CNNM2, PTGS2, ABHD18, IDNK, MYO1F, RDX, GALNT11, HYAL2, EIF2A, MX1, PEX1, ESD, SPEN-AS1, FAM168A,
HTT, SPPL3, NTN5, DGAT2, TUFT1, H1-10-AS1, DNAJC11, PARD3B, LOC729970, TM9SF2, DIAPH1, NAE1, TSPAN12, LRRTM4, LOC284080, FANCL, YWHAB, GMFB, GEN1, SEC22B, PDE8A, BAMBI, CCT4, DPPA2, SNRPF,
PLEKHO2, TUBA1A, RHOC, METTL15, SYCE3, CCDC86, LOC100507501, GLT8D1, MVD, SQOR, CCNL1, TUBB4B, SLC25A6, AKAP1, DLAT, ATXN3, MTM1, SDC2, REEP5, ZNF692, DHRS4-AS1, DISC1, POLR3G, SNORA67, RP9P,
FES, PDF, SLC25A51, DALRD3, FOXD2, PTPRE, FAM177B, HES1, RYR2, NSD1, ANTXRL, ZNF200, SP3, PHLDA1, PTTG1IP, HOXA10, SUGT1, LOC100132891, PRDM10-DT, ZNF507, PDCD6, NME1-NME2, MRPS34, TRIM8, AMD1,
OBI1, RPL3, POMT2, AP2M1, RPL39L, NDUFAF1, CLCN6, TENM4, B4GALT5, ATP5PD, ARHGAP5, HMGXB3, CTNND2, LENG8, EIF4EBP1, CBX3, HACD2, UBALD2, GDPD3, SNX16, CDK5, FAM43A, PARP2, CBX1, ST3GAL2,
IL17D, TESK1, ZNF695, OTULIN, PEX5L, SHANK3, INSYN2B, CDR2, RPL26, NUDT3, MLLT10, VAT1L, WASHC2A, MBTD1, ALDH2, RAD51C, CUX2, ABHD17C, KIAA0232, CEMIP, CHERP, DLEU7, HS3ST2, LRRC24, TIPE1,
ANKRD10, WWTR1-AS1, ALPL, SORCS3, CENPU, ZC3HC1, CELF6, PRTG, HTT-AS, SERGEF, LOC148709, APEH, MUTYH, DTWD2, PSMD8, NIF3L1, RRP15, JPX, RASA3, LONP1, RASD1, YWHAQ, SYNE2, MAT2A, CDK2AP1,
ZFYVE9, KDSR, RPIA, FXN, ZNF584, SMDT1, PTGES2, RFK, WDR70, ZBTB40, ADAT2, DPY30, STIL, SLC1A1, ZNF391, EIF2B3, MMP2, TOP3B, TK1, EFNA5, IFT27, ELP2, SEC13, FAM50B, FGF14-IT1,
PRKG1, DHRS13, AK4, FAM110C, MFSD6L, STAG1, AQP3, SRRM3, PLPP1, CECR3, NCDN, ERC2, PRKCQ, MESP2, CTTN, AFDN, RBM5, FAAH, C5orf15, NOXA1, APOL5, AGO3, C11orf58, SLC16A10, SLC25A33,
ARPC5, IRF2BP1, GSPT1, ADAMTS7, NBEAL1, GUSB, GPC4, ZNF594, SNORA80B, APOM, LRP6, LINC00652, CCP110, DNAJB5, RFX2, ACOT13, PAFAH1B1, HAR1A, ZNF443, RASGEF1C, MIR639, RND3, SMIM5, PTOV1, ZBTB45,
STOML1, PCM1, VPS35L, FDX1, DHRS3, RHOF, SYNGAP1, UCK1, EEF1AKMT2, RAI1, OLFM3, SNAPC5, ROMO1, FRAS1, LOXL2, TALDO1, BLOC1S1-RDH5, OXR1, ART5, LRATD1, PLEKHG2, ANP32B, PCLO, PRPF6, SMIM14,
PTPN2, RPL15, SATB2, USP33, LMBRD1, GARIN5A, ZNF815P, ARK2C, PINX1, EXOC3, DNM1, TRMT2A, PRR14L, BOLA1, PAF1, BRSK2, HTATIP2, RYR1, PTGER3, DCAF10, GUSBP11, JUP, GDAP1L1, ELMO3, PUM3,
PDIA3, TP53INP1, LOC100507140, RASL11B, TCF7L1, SRSF4, FBXW11, POLR1B, RCN2, CYP26B1, OPN3, DANCR, HNRNPA3, ATG3, ABLIM2, RAB24, NTAQ1, TBCA, TEX2, PIGZ, TEDC1, FABP5P3, S1PR2, MIR425, MIR203A,
HPCAL1, SPTLC2, ZSWIM3, RFX1, GTF3C6, PRPF19, HACE1, PDCD6IP, NAGPA, HSPD1, UNC13A, RUSF1, CAPRIN2, SHLD1, NT5DC3, STBD1, COXFA4, MPZL1, HIF1AN, CENPT, SLC25A10, MIR3178, WDR25, NCBP1, PTBP1,
ZNF670-ZNF695, MTA3, PPIE, RBM39, MYCN, HAPSTR1, ZNF524, GGA1, CCDC71L, ZNF837, MIR302D, ZNF528, MECR, VTI1B, SLC19A2, WDR11, RNF32-DT, NMB, TTF2, AKAIN1, RAD52, OSTM1, LYPLA1, LRRC27, RASA2,
ANGPTL2, B3GAT3, WDFY3, RBM14-RBM4, TRIP13, MCM5, SLC43A2, PDCL, IRF8, NOVA1, APH1A, KIF2A, CFAP57, CLUL1, ADCK5, CKS1B, PNRC1, APPL1, PCNA-AS1, ID1, KREMEN1, GABPB1, TLCD4-RWDD3, DUSP10, CEP68,
SPTSSB, MTDH, CACNB2, DICER1, PEX2, CBX5, PRDX2, RABL2B, ATF7IP, LOC100288748, TMEM68, FBXO25, MIR1281, HSF2BP, ZBTB5, IFT56, LPAR2, NAGA, BANK1, MIR375, CCNT1, CHFR, TRAFD1, ISM1, PSMA1,
BROX, ZNF789, CSRNP1, AKR1E2, DCPH1, ZIC2, LOC100505549, SHKBP1, SCYL3, SKIDA1, H3C7, NUP214, ST6GAL1, ORMDL1, COPS6, PPP3R1, USE1, KGD4, MIR4792, MUM1, PIK3IP1, DNAJC14, WDR7, FUCA2, ZBTB4,
N4BP3, MIR378D2, DGAT1, NEUROG2, KANK1, P2RX6, AUP1, TMEM198, LOC100630918, UGCG, SMIM8, PARP8, RFC5, FGD6, UTP4, ABT1, SECISBP2, SPOP, ANPEP, RNF216P1, ZSCAN32, DUT, AGA, NBEAL2, FANCM,
HS1BP3, DBNDD1, UHRF2, ZER1, MAN1B1, HOXA1, IL6ST, STK35, CNPY4, NBPF1, PUS3, LBX1, LRCH4, DOC2GP, C8orf44-SGK3, ZNF585B, ATG16L2, KCNK5, PTPN9, KRTAP13-3, PCDH8, STK11, DHX35, ZDHHC13, MX2,
DGKE, ZBTB21, C2CD3, RBM45, CFDP1, DNAJC9, SDE2, CPSF1, SEC31A, METTL5, AP2S1, ING2, SLC2A14, TMEM17, AMFR, FIBP, PDLIM1, CRK, BEND3, PCYOX1, ENOPH1, PRSS12, CORO6, KHDRBS2, KATNBL1,
SPRY4, DNAJC30, MLST8, DLL3, TNRC6A, TMEM106B, FOXK2, NDUFAF4, ARL4A, SLC25A29, SEMA3C, TSN, DAP3, MIR3153, CHEK2, SELENOF, SETBP1, CLU, RMI1, ALDH1L1, ACAA1, CLPX, IMPACT, NAF1, PRMT8,
CALHM6, MAML3, KCTD15, KLHL26, SMPDL3B, TUBB2B, HELZ, ZFYVE21, CLPP, ATP6V0D1, CDH1, FAM20B, H1-3, WDR49, CKB, WFIKKN1, CDC20, GALNT6, ACBD6, RUNDC1, SBSPON, ACAP3, WDR18, LIN28A, HLF,
RBM38, NUDT16L1, CPNE2, CALCOCO2, GRID2, GNAQ, RANBP10, GDPD5, ZNF202, DHX36, KIF21A, HS3ST3A1, AGO2, PKHD1L1, PGD, MAF1, RABGGTB, DONSON, CSNK2A1, TNFRSF11A, TBL2, TMEM126B, NDUFS1, MC5R, MSH6,
CDKL3, MBLAC2, NR2F1, LRRFIP2, RALGPS2, DYNC1LI2, FUZ, LOC643770, SPRED2, IGDCC4, RITA1, MTX1, POLR2A, MLEC, MIF4GD, NR6A1, PAQR3, GLRX3, GALC, SIDT2, ANKRD18DP, CTBS, CA11, RRAS, MIR3615,
H4C16, TSPAN5, PPP1R3D, NUCB2, NDUFS7, MEF2D, SLC26A6, ZNF174, SIX5, PCIF1, ACHE, NADK, UTS2B, FRS2, ATP2A2, AFTPH, LDHA, PTPN6, RER1, RPS24, CAD, ELP5, TBPL1, CELSR2, CNIH1,
CUL4A, CNOT6, ROBO3, SERHL, SH3BP1, VSTM2A, BBS10, CCDC148, ALKAL2, ATXN2L, RAB3D, ATPAF2, HNRNPUL2, SERBP1, MKRN1, ANKRD37, ATP6AP1, OSBPL10, SYNCRIP, IFT22, DNMT3A, VPS72, MAL2, RRBP1, TRIM7,
FKBP1B, CCDC90B, DDX56, ESRG, MIR3936HG, SLX9, TBX15, SWI5, MAFB, DDIT3, PANK2, ABCB10, SCO1, MIR1915HG, MAP7, C4orf36, HDGFL3, UBE2L3, VAMP2, RPL27A, CLCN3, RGMB, MIR320A, TADA2B, DGKG,
CNN2, KLHDC7A, TAFA3, RAP2A, BBS4, SERF2-C15ORF63, GARS1, NTMT2, YBX1, TENT4A, FBLN1, ARL6IP6, MIR205, PDLIM7, RMST, C2CD4A, SF3B2, CEP135, LDLRAP1, HNRNPA1, RGSL1, ZCCHC3, WDR74, DDX1, SNORD48,
AKAP12, CAMKK2, HEG1, FZD3, ENC1, CYP2R1, NKX1-2, CIBAR1, TPH2, WNK1, TMEM278, M1AP, MAPKAPK5-AS1, STRIP2, NRBP2, ALOXE3, MKX, VEZT, MEX3A, UIMC1, NINL, DEGS1, NDUFAF3, VPS37D, UBALD1,
KMT5A, LMTK3, CDH10, DDX19A, RNF32, HACD1, RNASEH1, TUT4, ERBB2, LRRC1, LRRC2, RAI14, LRSAM1, MRPS2, MIR4505, PABPC1L, PHF20L1, MIR130A, MCRIP2, DHCR7, ANKRD17, ACOT7, ANKRD39, H2AZ1, TMEM129,
FAM114A2, MAP4K5, CHMP6, VMA12, MYCNOS, CARD8-AS1, SERTAD1, FBXO22, UBOX5, SUPT4H1, MVB12A, MOB3A, MIR935, HAUS5, TRAPPC9, PPIL1, LARP1B, LRRTM1, LARS1, RIIAD1, TLE4, DEPDC1, PMS1, RAB26, MZT2B,
LOXHD1, C12orf57, BCAT2, CCDC126, MECOM, ALAD, SNORD54, CSTB, CDCA4, CPNE4, TBL1XR1, ATG4B, MBD1, C4orf46, SOCS3, FUS, PGBD4, C2CD4D, ACSS3, DHX30, SNORA48, ZSCAN12, SLC25A5-AS1, SNX33, SLC39A3,
TRABD, EEF1AKMT3, LOC100499489, TXNDC15, KLF2, NR1H3, MICU3, EIF2AK2, ZNF34, WASHC2C, PPP1CB, EXD2, SEMA7A, FBXO6, JAK1, LOC400927, PPP2R2A, UBC, TFB2M, BAD, BMI1, NDUFB2, SAMD10, TUT1, CCN2,
CGGBP1, KIF22, NIPAL1, NME1, POLE4, DIAPH3, HERC5, MAP3K12, GNB1L, MIAT, ZNF554, RAB34, DDOST, HEXIM2, PHRF1, SMNDC1, AP3B1, CRABP2, MYC, HMGA2, ALKBH5, CSMD2, H1-2, FICD, PPRC1,
EMC10, PTDSS1, GAA, TM7SF2, PKNOX1, VCP, TRIQK, ARMH4, ZNHIT3, SIN3A, LASP1, ADGRL2, ANAPC11, LYPD6, NCAPG, MRPL17, METTL25, EFCAB13, MAPK11, MIEN1, YOD1, TBC1D19, BSDC1, RCN1, FNDC3B,
HIKESHI, ABCA3, NOL9, ATP10D, TCF21, MAZ, AGPS, SMAD4, SRSF6, NFS1, GCLM, ADPRH, KRT8, SRCAP, PAFAH1B2, HNRNPLL, CEMP1, MIR3665, CACNA2D1, YY1, MARCHF8, STAM2, MIR3654, IL10RB, HEATR5A,
VAV3, POLR1F, FNBP1L, WDFY1, SNORD58B, FGF2, TACC3, NTSR2, IER3, USP47, TSTD2, TRPC1, KAT6B, BTBD8, EVX1, FBXO3, RIF1, NUP58, SRRM1, ERCC6L2-AS1, KMT5C, MIR3190, BEND4, SPOCK1, ESCO1,
ZNRF1, SCARB1, ELOVL2, PXYLP1, AUNIP, PLAGL2, AGRN, ZFAND4, SERPINB6, CLDN1, ZCCHC7, PSD3, THAP2, ZNF618, MIR2114, SLC35F5, GGCX, FGFR2, NCAPD3, ANTKMT, SNORA26, LOC645513, ADAM23, NANOG, DBX2,
EZH2, ATP5PF, HS2ST1, RPL17-C18orf32, MIR3939, RGMA, MRPS27, PRKDC, MND1, PACSIN2, GTF2I, ZNF92, FSCN1, QPRT, SLC25A38, NOL3, ATL1, RETSAT, CCNC, DAZAP1, TCF24, IGDCC3, CRLF3, CTR9, DCLK1,
MTHFR, FIGNL1, IRX2-DT, HNRNPA1L2, ATMIN, TMEM216, ST3GAL5, CUL3, ILKAP, LOC283335, PTPRD, ZNF677, ZBED11, B3GNT9, MTERF4, FBXO36, RBM47, FOXA1, DLX2, AKAP7, DNAJC15, BANF1, MIR302B, TBC1D9, LINC02872,
POLE, HES6, NUDCD3, NUS1, INF2, SLC9A2, MYLK-AS1, TXNIP, LINC02875, TOP3A, ENOSF1, FAR1, EARS2, GEMIN7, TOB2, GCLC, GNRHR2, GSTCD, TRAF4, NEUROG1, AK9, BUD13, NXPE3, RAF1, HNRNPH1
